# preimplantation

Organism: Homo sapiens
Source: Harmonizome dataset GeneRIF Biological Term Annotations
Set type: biological term
Association: gene-biological term associations from literature-supported statements describing functions of genes
Measurement: association by literature curation

Genes (44):
PTGS1, LEPR, APEX1, H19, BDNF, FIGLA, GJB2, IL6ST, RB1, HMGCL, CDKN1C, LEP, C3, DPPA2, NF2, HRK, DAZL, COL7A1, BCL2L10, PRMT5, POU5F1, PHLDA2, CASP3, MT-ATP6, RASGRF1,
LIF, IKBKG, SLC9A1, HLA-G, DMD, BRCA1, SNRPN, ADAM2, CFB, H3-4, TNP1, NANOG, CTCFL, APOA1, MFN2, NPPB, PRM2, PRM1, PTGS2
